AEBP1 (AE binding protein 1)
Homo sapiens, ChEA3 tissue library, innate immunity

Content: genes co-expressed with the factor in samples of this tissue

Co-expressed genes (300):
PTK7, NLGN2, MOXD1, SGCE, CADM4, DCHS1, FMN2, CRIP2, NFATC4, SCARA3, SPEG, NPR2, DDR1, EGFR, ITGB4, SLC22A17, PALM, NFIX, B4GALNT4, NACAD, CORO2B, CLU, DTX3, MAGED1, MAPK8IP1,
EFS, MAGED4, CHN1, CLIP3, GRIK5, DKK3, AMOTL1, DAB2IP, LARP6, NFASC, RCAN2, PXDNL, TSPAN9, IGFBP5, SPARC, MEIS3, GPRC5B, SHC2, SEPTIN5, TSPAN11, GNG3, SLC2A10, ANTXR1, REEP2, ALPK2,
CNIH2, ZNF423, DNALI1, JAM3, PLXNB3, L1CAM, BRSK1, KIF1A, LRRC4B, DPYSL4, ADAMTSL1, LAMB2, STMN3, OLFML2A, RAB11FIP3, CNTFR, SALL2, ADGRB2, TMEM59L, C14orf132, FBXL7, MID1, SH3BP4, PLCG1, CACNG4,
ARHGEF25, MAGED4B, SEMA6D, UCHL1, TEAD2, GOLGA2P7, SGCB, MLLT11, IGDCC4, P3H3, PAM, FKBP9, APCDD1, MRC2, KIRREL1, ADAMTS7, PLS3, ADGRG1, MTSS2, TMEM132D, CACNA1C, FGFR1, DBN1, SOX2, CSDC2,
SLAIN1, SYT11, PSRC1, SV2A, PLXNB1, PCDHGB6, P3H4, LAMA4, TUSC3, CNTNAP2, MEX3A, CHST10, DENND2A, MTCL1, ZNF853, DZIP1, CAP2, PCSK1N, MAP4, CTXN1, SDK1, CAV1, FRMD5, SLC16A2, APBB1,
SORCS2, TMEM8B, NCKAP1, CACNG7, RND2, TMEM200C, NEFL, SEMA6C, APLP1, POU3F3, RP5-1187M17.10, TRIM9, ERBB2, CERS1, RAB6B, TUBB2A, DENND2B, ABCA3, PCBP4, STMN4, FHL1, BCL9, GJA1, TMEM108, SFRP1,
SCG2, BOC, ECE1, CHPF, DAG1, NKAIN1, SORBS2, TUBB3, TSPYL4, JPH4, CDH4, PARD3, ELMOD1, OBSL1, CLEC18B, B3GAT1, NRCAM, RHOBTB3, KAZN, CRMP1, SPTBN1, CNN3, MDK, SEMA5B, MMP15,
FEZ1, DPYSL5, PNMA8A, ZNF521, NGRN, BEX3, PTPRF, ZEB1, CHST3, GAP43, B4GAT1, ARMCX3, ADD1, CELF3, SLIT1, TRO, PRSS12, MAP9, KIF3C, ATCAY, DLG5, GPRASP2, ATAT1, LLGL1, EXTL3,
SLC22A23, FSD1, EN2, EFNB3, BRSK2, MYO5B, COL5A2, WLS, C1orf198, SMARCA1, CEND1, KIF5A, FAM171A2, CLSTN1, PDZD4, CACNA1H, SMOC2, RNF182, PCDHGC3, CASTOR3P, PIANP, MCHR1, PDZRN3, EHBP1, KCNQ2,
SBK1, MEGF8, NYAP1, ZFTA, IFT140, PCDHB2, CRB2, BCHE, CPE, SMO, AGAP1, JAM2, CSNK1E, APC2, WWTR1, DOK4, ZNF536, AP2B1, FGF11, PGAP4, CADM3, NCAM2, NNAT, PLEKHG1, ABCB6,
SYNM, ADCY6, CELSR2, ENO2, CELSR3, PLCD3, SHC3, CDH13, CDC42BPA, FAM171B, SCRN1, GALNT17, ZNF532, MPP2, NOVA2, LAMA2, CLSTN3, TSPAN5, NR2F2, SOX12, LYPD1, CTTN, ZIC4, IL17D, APBA2,
SYBU, MYH10, TMEM178A, SHROOM3, GDF10, ASAP3, TJP1, DIPK1B, LDOC1, TCEAL7, TCF3, TCAF1, MAST1, PTPN21, FHOD3, ENAH, MCF2L, DISP3, GLI3, TEAD1, PAX3, ATP1A3, SEPTIN3, ADGRL1, DOK5
